Apoptosis drivers, FerrDb: gene and evidence
Organism: Homo sapiens
Each line gives the evidence, then the gene.

GOBP: positive regulation of apoptotic process [AIFM1 promotes Apoptosis; go] -> AIFM1
GOBP: positive regulation of apoptotic process [PITX3 promotes Apoptosis; go] -> PITX3
GOBP: positive regulation of apoptotic process [TFPT promotes Apoptosis; go] -> TFPT
GOBP: positive regulation of apoptotic process [EMILIN1 promotes Apoptosis; go] -> EMILIN1
GOBP: positive regulation of apoptotic process [CRYBA1 promotes Apoptosis; go] -> CRYBA1
GOBP: positive regulation of apoptotic process [TMEM196 promotes Apoptosis; go] -> TMEM196
GOBP: positive regulation of apoptotic process [TLR4 promotes Apoptosis; go] -> TLR4
GOBP: positive regulation of apoptotic process [CDK19 promotes Apoptosis; go] -> CDK19
GOBP: positive regulation of apoptotic process [PRMT2 promotes Apoptosis; go] -> PRMT2
GOBP: positive regulation of apoptotic process [NDUFA13 promotes Apoptosis; go] -> NDUFA13
GOBP: positive regulation of apoptotic process [FOXA1 promotes Apoptosis; go] -> FOXA1
GOBP: positive regulation of apoptotic process [URS00002F4D78_9606 promotes Apoptosis; go] -> URS00002F4D78_9606
GOBP: positive regulation of apoptotic process [URS000024463E_9606 promotes Apoptosis; go] -> URS000024463E_9606
GOBP: positive regulation of apoptotic process [URS00001DC04F_9606 promotes Apoptosis; go] -> URS00001DC04F_9606
GOBP: positive regulation of apoptotic process [URS00003768C5_9606 promotes Apoptosis; go] -> URS00003768C5_9606
GOBP: positive regulation of apoptotic process [URS00002DABEA_9606 promotes Apoptosis; go] -> URS00002DABEA_9606
GOBP: positive regulation of apoptotic process [URS00003B95DA_9606 promotes Apoptosis; go] -> URS00003B95DA_9606
GOBP: positive regulation of apoptotic process [URS00004BCD9C_9606 promotes Apoptosis; go] -> URS00004BCD9C_9606
GOBP: positive regulation of apoptotic process [URS0000330617_9606 promotes Apoptosis; go] -> URS0000330617_9606
GOBP: positive regulation of apoptotic process [URS00007E4AF8_9606 promotes Apoptosis; go] -> URS00007E4AF8_9606
GOBP: positive regulation of apoptotic process [URS00003CF1AD_9606 promotes Apoptosis; go] -> URS00003CF1AD_9606
GOBP: positive regulation of apoptotic process [URS00003D1AE3_9606 promotes Apoptosis; go] -> URS00003D1AE3_9606
GOBP: positive regulation of apoptotic process [URS0000812128_9606 promotes Apoptosis; go] -> URS0000812128_9606
GOBP: positive regulation of apoptotic process [URS00003676C9_9606 promotes Apoptosis; go] -> URS00003676C9_9606
GOBP: positive regulation of apoptotic process [URS00005540D2_9606 promotes Apoptosis; go] -> URS00005540D2_9606
